Organism: Homo sapiens
Source: miEAA, miRPathDB GO Biological process mature

microRNAs (2):
hsa-miR-3175, hsa-miR-585-3p

microRNA set: protein localization to postsynaptic membrane
